Hereditary Spastic Paralysis, Infantile Onset Ascending
Rattus norvegicus, Rat Genome Database disease ontology annotations

Identifier: DOID:9005843
Synonyms: Iahsp; Spastic Paralysis, Infantile Onset Ascending
Parent terms: is a hereditary spastic paraplegia
Evidence codes: ISO sequence orthology

Genes annotated directly (1):
- Als2 (alsin Rho guanine nucleotide exchange factor ALS2): ISO from CTD; ISO from OMIM; ISO from ClinVar PMID:11586297
